calcium-dependent cell-cell adhesion
Xenopus tropicalis, Gene Ontology annotations

The attachment of one cell to another cell via adhesion molecules that require the presence of calcium for the interaction.

Identifier: GO:0016339
Parent terms: is a cell-cell adhesion
Aspect: biological process
Evidence codes: IBA biological aspect of ancestor; IEA electronic annotation

Genes annotated directly (1):
- celsr2 (cadherin EGF LAG seven-pass G-type receptor 2): acts upstream of or within, IEA

Genes annotated directly: involved in, IBA (27):
- pcdh12 (protocadherin 12)
- cdh18 (cadherin 18)
- cdh6 (cadherin 6)
- cdh22 (cadherin 22)
- LOC101733157 (cadherin-related family member 5)
- cdh1 (cadherin 1, type 1)
- cdh13 (cadherin 13)
- cdh4 (cadherin 4)
- cdh17 (cadherin 17)
- cdhr2 (cadherin related family member 2)
- cdh3 (cadherin 3)
- cdh16 (cadherin 16)
- cdh26 (cadherin 26)
- cdh24 (cadherin 24)
- cdh10 (cadherin 10, type 2 (T2-cadherin))
- cdh8 (cadherin 8)
- cdh19 (cadherin 19, type 2)
- cdh12 (cadherin 12, type 2 (N-cadherin 2))
- cdh11 (cadherin 11)
- cdh15 (cadherin 15)
- cdh20 (cadherin 20)
- LOC100492690 (cadherin-like protein 26)
- cdh9 (cadherin 9, type 2 (T1-cadherin))
- cdh5 (cadherin 5)
- celsr3 (cadherin EGF LAG seven-pass G-type receptor 3)
- cdh2 (cadherin 2)
- cdh7 (cadherin 7)
